Organism: Homo sapiens
Source: Harmonizome dataset COSMIC Cell Line Gene Mutation Profiles
Set type: cell line
Association: gene-cell line associations by mutation of gene in cell line
Measurement: gene mutation by data aggregation

Genes (411):
SACK1C, TCHH, C2CD5, EPCAM, GCNT1, EFR3B, AKR7A3, MON2, ARID3A, SLAMF9, DCAF6, CNGA4, BAZ2B, PNLIPRP3, OR4K5, FAM161A, OPA1, FLG, TLE5, YTHDF1, MDGA2, ZAP70, SEC13, PTPRF, SOX17,
EPHA6, HLA-C, SLC35A4, KRTAP4-9, CORO2A, HPN, CALCOCO1, SCN7A, KLK14, BLTP3A, HERC2, PPAN-P2RY11, ADNP2, NPVF, PPP1R26, TIPARP, VWA5B2, LNP1, TBC1D1, GGA1, CELSR1, CCDC93, MYH8, IQGAP3, COL1A1,
ELAPOR2, IQCN, MRGPRX2, ANKRD36, SCN3B, KIAA1671, TPRA1, DLK2, SIGLEC16, AKAP9, UCKL1, UNC13C, TECPR2, GSDMD, PRRC2A, MYO7B, NSD3, COL18A1, ZNF534, CLIC5, ZNF208, MAST4, NAV2, SYT6, KMT2C,
PBX4, ZNF836, DNAH3, COL11A1, PARM1, TMEM232, RAPGEF6, DAB2, CRYGD, ECD, ZNF141, OR5AK2, KIF21A, NUB1, ICE1, ANKLE2, KASH5, SPACA7, ZBTB14, DICER1, OR5B2, KRTAP4-11, HOXB3, AMPD3, SLC39A10,
BRD9, MUC16, SCAF11, AP3S1, MMS22L, WDFY4, GNGT2, FREM1, DDX12P, ZMYND8, RANBP2, MID2, MAS1L, SPIDR, CCDC144A, SCUBE2, C3AR1, ADAD1, SLCO4C1, GBP1, HECTD1, MKI67, NPC2, ADAM33, KRAS,
ARHGAP12, MPHOSPH9, PDE1A, SSX5, PLSCR1, PM20D1, PTPRB, EPHA8, PRDM6, MROH7, MPDU1, MUC17, SPINK6, CDH23, HK1, SLC4A1, DNAH2, PWP2, POLR1D, PACS1, PPM1B, MYCBPAP, DEPTOR, AHNAK2, PGLYRP2,
SLC38A4, GRIN3A, GMPPB, KLK15, FBXO25, WDR72, FBXW5, L3MBTL1, FMO3, ZNF418, FANCA, CDC42BPB, BAIAP2L2, ALK, BRMS1L, PNISR, INSC, SPATA18, ITPRID2, HAS2, BCLAF1, SACK1B, ZNF224, COMTD1, STAT5B,
MIEF1, VARS1, CDC27, CACNA1E, P2RY11, CHD9, ZKSCAN7, SP1, ZNF638, TRAF7, TACO1, NXF5, SERINC4, C1QL4, DYNC1H1, EIF3J, TMEM145, MT4, SLC30A9, UGT2A3, SULF1, L1TD1, CCT7, VPS13C, SIMC1,
GPR20, MYL12A, PLEKHH1, KRTAP4-7, CDH13, PJVK, ARHGAP33, FLT1, ZNF596, CLDN18, SCO2, PCDHB2, DNAAF1, SLC66A2, PARP10, IMPDH1, MROH2B, ABCC3, NPY5R, IGHMBP2, GPATCH8, SYCP1, CNOT12, ZSWIM6, EHMT1,
GPC2, EPC1, ZNF98, APOL1, KRT6A, DDX59, STK40, RNF213, BLZF1, PPP2R5E, AGER, PRDM8, SNX13, TAS2R46, CD93, ARHGEF4, FBXO40, TDO2, DRC7, MAP1B, OR2T3, OR4K14, KRT31, HEATR5A, MOGAT3,
NAA16, APPL1, MADD, NOL4, FUZ, MAOA, ZNF572, TUFT1, ZNF14, MAP3K19, TGM4, GZMB, ADGRB2, MSANTD3, FBXL3, HAUS8, NCCRP1, ARHGEF19, OR51B5, RYR1, ANGPTL7, GLYATL2, CFH, PRRT1, PAN3,
OR2T33, FAM124B, ZNF362, LRRFIP1, OR10P1, MMP2, RXFP3, SNX8, SALL2, USP43, STEAP3, CDYL2, SCAI, ADAMTS14, WBP11, RUSC1, ALPP, OR13C5, DNAH17, DMPK, OR51B6, BFSP2, PRODH, TP53, PALD1,
PHC3, PHF21B, INPP5J, NBEAL1, TULP4, SYNPO2L, KRT83, S100A13, IQCB1, MTHFSD, KIAA0319, NDN, NOX1, ZP2, GRIN2B, PLOD2, TRAPPC13, SOCS5, CNTNAP3B, TCF20, DNAH5, ZDHHC8, CHAF1A, TCF4, SAMSN1,
PTPRD, OR5AC2, PTPRC, NID2, CRIM1, ARSB, MUC3A, SLC9C2, GPR52, ATP8B1, AGO4, CRYBG2, RNF25, ZFP69, TGM3, KBTBD12, TTN, ATM, BUB3, PCM1, TRIOBP, NEDD9, TEX14, GTF2E1, DNAH6,
SNAPC2, ELL, CLEC1A, ROR2, AP5M1, JPH1, KDM7A, MPHOSPH8, TP53BP2, BRI3BP, EPAS1, ANKRD44, CHSY3, PKIB, ZNF682, ZPBP, MIA2, XDH, SIAH1, HSPG2, SATB2, DSG2, EPPK1, PDE6A, CLDN1,
ABCA2, RCAN3, ATP6V0D1, ZFC3H1, RP1L1, KRTAP5-10, DCAF4, AGFG2, OR1I1, MUC3B, KREMEN1, ANKRD11, CCDC50, PIP, TRIM66, SCN9A, MYH3, CYB5R1, CELSR2, NEK4, NACAD, MAT1A, MRPL45, UBR4, KRTAP4-5,
GOLGA6L2, CRPPA, KLHL7, MSL2, GNAT2, ALPK3, GOLGA6A, PNO1, NUP214, MAMSTR, GRIA4

Set: LAN-6
